GO term: glutamate metabolic process
Species: Nakaseomyces glabratus CBS 138
Database: Gene Ontology annotations
Description: The chemical reactions and pathways involving glutamate, the anion of 2-aminopentanedioic acid.
Identifier: GO:0006536
Synonyms: glutamate metabolism; glutamic acid metabolic process; glutamic acid metabolism
Parent terms: is a amino acid metabolic process; is a dicarboxylic acid metabolic process
Child terms with annotated genes: ammonia assimilation cycle (3); L-glutamate biosynthetic process (1)
Aspect: biological process
Evidence codes: IEA electronic annotation

Genes annotated directly (2):
- CAGL0D04026g: acts upstream of or within, IEA
- CAGL0H02585g: acts upstream of or within, IEA

Further genes annotated to more specific terms (3):
CAGL0D00176g, GLT1, GLN1
